Organism: Homo sapiens
Source: ChEA3 tissue library, all tissues
Content: genes co-expressed with the factor in samples of this tissue

Co-expressed genes (300):
HES7, SERPINB10, CDC5L, FCGR2A, TMEM107, ZNF75A, CTC1, ADCY9, RABGGTB, CCNL1, WDR74, NOP56, CCL7, CCL1, NDUFS7, TAF1D, ATP5MC3, SNHG32, WDR31, S1PR3, RP11-140L24.4, OCSTAMP, UBAP2, TM4SF19-DYNLT2B, DACT3,
ZNF638, DPP9, BLTP3A, DDX39B, HINT3, GNL3, IRAK2, CCAR1, MAPK9, C12orf57, EIF4A2, ARGFXP1, LAMTOR5P1, RP11-1109M24.7, LACC1, HNRNPA3P4, DMXL2, AC004386.4, KCNMB4, C19orf48P, ST13P13, CSKMT, H4C2, BICC1, GLO1,
RP3-369A17.6, RP11-701H24.9, DLEC1, RBMX, FSD2, SETP5, MMP8, GGA1, CLEC5A, SIAE, POLR3A, AC067940.1, CNTNAP4, RAB12, TPSAB1, NXF3, MTRNR2L3, FCAR, ADGRE1, ZNF354B, RP11-668G10.2, PLAG1, EIF4A1, DBP, NBPF2P,
H2BP1, SERPINB2, KRT31, MMP1, BTN3A2, RGS16, BRAT1, KLLN, H4C5, RPL23A, CHST5, ADAM17, FJX1, RP11-38O23.4, SUCNR1, GLI1, EEF1A1P5, SHANK1, KCNJ2, H4C16, EEF1A1P6, CD93, EEF1A1P11, TMC5, RP11-354K4.1,
PLEKHA3, DNAJB5P1, RP11-299H22.3, SULT1A1, ACTRT3, AKR1B10P2, H3C1, PTENP1, PPP1R26P4, FTH1P10, SACK1A, WBP1, SLC25A48, TMEM87B, ALG14, MYO10, NPM1P14, KLF17P1, HNRNPUL2-BSCL2, H4C1, RP11-231P20.2, AMPD3, PFKFB4, H2AC8, RPL3,
H2AC19, H3C6, ERICH3, H2AC11, FTH1P2, TRMT44, SPPL2A, RPL17, RPL7L1, SLC31A2, PLEKHJ1, PAQR5, PRICKLE3, ZBED6, RFX8, CCL2, AACS, MAGED4, RP11-153M7.3, RANBP1, H2BC3, RNF150, BPNT1, SLC4A8, SAMD13,
RP11-175P19.2, H2BC15, SPPL2B, MERTK, ZNF414, GLRX5, NPHP3-ACAD11, SHF, RTL1, LPXN, RBM20, SLC2A3P1, MTHFD2P1, U91328.2, PDK1, ATG7, ATP5MGL, COG8, LIN28B, SLC38A6, IFNGR2, PLCD4, WDR72, COA5, H2AC4,
ARGFX, FGF8, RNY4P13, BCL2A1, VDAC1P8, PCDHGA1, AC069368.3, TLCD4, NSMAF, H2AC12, TNFRSF10D, CADM1, FBXL9P, NOP58, KRT8P3, DCUN1D3, AP4E1, RAB27A, KRT8P46, PGBD4, GFOD1, TUT1, HBEGF, SLC1A4, H2BC7,
EEF1A1P9, RBMY2FP, BLCAP, ABL2, UBTFL9, GNPTAB, PPARD, GPR35, AL135787.1, SLC7A11, PRAC2, EMX2, IRGQ, DDB1, RPSAP48, RPL4, HS3ST1, RP11-613M10.9, PHB2, RNF103-CHMP3, TLR2, SNHG33, CTD-2192J16.24, MAPK6, C3orf62,
MAVS, GTF2IRD2, FMNL3, H2BC12L, DKC1, GCM1, CMKLR1, H2AC17, H2BC11, ARIH1, SCAND2P, RP11-1259L22.2, GBP1P1, KRT8P14, TNFSF15, TTI2, FTH1P7, PIK3AP1, YY1AP1, USF1, RP11-345J4.3, ZNF578, KCNJ3, AC008686.1, H3C3,
CAMK1, KYNU, ZNF546, ADRB1, CDC42P6, H4C15, MGAM, GPR84, C9orf40, IFIT1, GPR85, TNFSF13B, IRF2BPL, GOLGA2P11, CSF2RA, AKR1B1P1, ADGRE3, MANF, DCSTAMP, GSR, IGF2BP1, ATAD3C, UST, MARVELD2, H2BC14,
LPAR4, EEF1A1P19, MLLT3, ENKD1, THBD, RP11-626A5.2, ZNF318, PDGFA, KRT18P4, PRR25, H2AC21, KRT18P36, CPEB1, H2BC4, NABP1, UBAP2L, RPS3AP46, NCKAP1L, RP11-154D6.2, CRELD2, TIFA, STK38L, MORC2, H3C10, H3C12

Transcription factor: ZBED9 (SCAN domain containing 3)
